Organism: Homo sapiens
Source: Rat Genome Database disease ontology annotations
Evidence codes: IAGP association of genotype and phenotype

Genes annotated directly (2):
- PPP2R3C (protein phosphatase 2 regulatory subunit B''gamma): IAGP from OMIM
- SLC35A2 (solute carrier family 35 member A2): IAGP from ClinVar PMID:25741868

Disease: Myoectodermal Gonadal Dysgenesis Syndrome
GDRM is characterized by 46,XY complete gonadal dysgenesis in association with extragonadal anomalies, including low birth weight, typical facial gestalt, rod and cone dystrophy, sensorineural hearing loss, omphalocele, anal atresia, renal agenesis, skeletal abnormalities, dry and scaly skin, severe myopathy, and neuromotor delay. GDRM is caused by homozygous mutation in the PPP2R3C gene on chromosome 14q13. (OMIM)
Identifier: DOID:9002447
Synonyms: AGONADISM, 46,XY, WITH MENTAL RETARDATION, SHORT STATURE, RETARDED BONE AGE, AND MULTIPLE EXTRAGENITAL MALFORMATIONS; Agonadism mental retardation delayed bone age; BKGK; Brosnan-Kennerknecht-Guran-Koc Syndrome; GDRM; Gonadal Dysgenesis, Dysmorphic Facies, Retinal Dystrophy and Myopathy
Parent terms: is a bone disease; is a 46,XY complete gonadal dysgenesis; is a syndrome; is a myopathy; is a fundus dystrophy; is a Facies; is a Multiple Abnormalities
